Transcription factor: ZNF85 (zinc finger protein 85)
Species: Homo sapiens
Database: ChEA3 tissue library, all tissues
Content: genes co-expressed with the factor in samples of this tissue

Co-expressed genes (300):
DNA2, AEBP2, FOXN2, ETNK1, FERRY3, ZNF675, ZNF286A, DTL, HNRNPH1, RP11-390M11.1, ZCCHC10, GPALPP1, ZNF124, ZNF721, CTB-2L9.1, SRP9, YWHAZP4, NUP155, ZNF382, ARL17B, PTBP2, RO60, CXADR, RPL17P40, RP11-638L3.4,
TLK1, R3HCC1L, MRPL42, CTC-359D24.3, SRSF12, EIF4E, CBR4, CDC7, CIBAR1, RP11-307A17.2, ST8SIA1, HCAR1, MMS22L, TMEM68, ZBTB25, SLC25A16, CENPQ, ZNF714, TCF23, ZNF37BP, RP3-391O22.1, RP11-162G10.1, ENAH, DCLRE1C, ZNF146,
MIR1915HG, SUZ12P1, MAPK1IP1L, FAM221A, FOXG1, LRCH3, TAF1B, ZNF544, PPP1CB, IFT81, RP11-480G7.2, MORF4L1, NANOG, OLA1P3, LRRC36, PAFAH1B2, ZDHHC15, SPC25, NPAP1, LCLAT1, PABPC5, TMEM33, CCDC90B, PDS5B, ZNF713,
LHFPL5, ZNF518B, ZNF814, ZNF738, UFSP2, UFM1, C17orf75, AC110926.4, KLHL33, SUMO1, CCDC122, KB-1980E6.2, KCNV1, RP1-138B7.4, IZUMO2, GLB1L3, FAM86JP, CCDC38, PDE6A, ANP32E, ZNF253, SRSF10, SLC22A25, CRX, CALM2,
USHBP1, RP11-490K7.4, ZNF788P, SLC39A10, ZNF850, ELOVL4, SPATA1, ZNF556, CTD-2301A4.3, CCDC150, ZNF793, NKX2-1, NPFFR1, CCDC138, MCF2L2, OPRD1, CCNC, NAE1, ANKRD10, P2RX5-TAX1BP3, TRIM59, TRAPPC2, FANCL, GPR22, ZNF430,
MTO1, ZNF674, CYB5R5, RP5-1000K24.2, KCTD19, ZNF43, SRP14, YWHAQP5, PKD1L2, ZNF726, TMX1, SAG, PCDHB13, AP4S1, FZD3, SLC9A4, RAX2, HELLS, PCDHA4, SUMO2, BAG4, CTD-2521M24.4, ZNF587, SUGT1, ZNF461,
CA5A, RP11-15H20.8, ZNF93, TMEM41B, ZNF568, XRRA1, PPIL3, FAM227A, ZNF786, MPV17L, IFT22, ORC3, TRIM73, CRIPTO3, RP11-15G8.1, KIN, ZNF426, IDH1, AC156455.2, BNIP3P37, ZNF677, SOX11, RANBP17, ZNF826P, ZNF626,
CENPK, CSNK1A1, SLC30A7, FOXL2NB, GEMIN6, SMCO3, ZNF121, PSMC6, BRD3, ASB3, ZNF891, PAAF1, SKP1, AASDHPPT, CTC-281F24.3, ORC4, SAR1A, PPA2, TMEM213, ZNF506, LINC02898, RP11-566K19.12, ZKSCAN3, OLA1P2, SKA1,
KIR3DX1, RCN2, ZNF100, ZNF431, DYNAP, SHISA2, AP006285.1, AP006285.2, ZNF99, ODAPH, ZNF785, DNMT3A, ZNF101, GUSBP2, RP11-515E23.1, ALG11, MBD5, SRSF3, EYS, MITD1, LSM12, GTF2IRD2, ZNF432, CFAP97D1, HTN1,
HMGB1, PLIN5, ZNF486, RP11-586D19.1, CSPG4P12, CFAP92, ZBTB8B, NCMAP, RP11-1017G21.3, CBX5, EXOSC8, CCDC66, RPS6KA5, NANOGP1, NAA15, LIX1, PSPN, ZNF286B, RP11-648O15.1, WDR17, TOR1AIP2, TASOR, SKIL, GLIPR1L2, ZNF730,
ZNG1E, IMMP1L, SRSF6, TRA2A, APOC1P1, C1orf167, UBE2V2, RP11-270M14.1, PPP2R3C, PINLYP, TMC7, SLC14A2, PDCD6IPP2, LDHAL6CP, DLL1, TMEM170A, AC111200.2, CTD-2542C24.2, RP11-791G16.2, DNAAF10, MPLKIP, CIBAR1P2, KLRG1, ZNF385C, SLX4IP,
SMARCAD1, OR7D2, SFXN2, SLC35E3, MTCO1P25, GTF2IP7, TYW5, TMEM105, IAH1, C4orf36, IDO2, PCDHA10, LRP2BP, FAM76A, ELOCP33, SNRPE, TMC2, STAG3L2, CSTF1, ZNF483, UGGT2, RPL21P135, ZNG1F, RP11-2I17.1, DCUN1D4
